Organism: Homo sapiens
Source: ChEA3 tissue library, hematopoietic
Content: genes co-expressed with the factor in samples of this tissue

Co-expressed genes (300):
MED13P1, RP11-478C6.4, RP11-1012A1.10, RCAN3, P2RX4, SH3YL1, CHEK2, CCDC150, C18orf54, SLC47A2, KCTD1, HERC2P4, LA16C-431H6.6, RPS17P5, RP11-282M24.1, SC22CB-1E7.1, UGT2A1, GRK4, PLAC8, RP11-182I10.1, EBLN2, SNX15, Z97634.3, RP13-585F24.1, RPL21P75,
LPAR3, CPLX4, TSPAN10, LRRC40, SRGAP3, GLB1L3, KCTD19, GGT6, ZNF19, TAC4, FLJ42102, TROAP, ANAPC10P1, TCF23, RPL21P11, ZNF382, KCNQ5, SHE, SAMD5, SUN3, IQANK1, VMA12, RP11-231P20.6, FRG2B, GPR83,
SLC60A2, YWHAQP5, HERC4, DFFB, RPL29P11, CTC-360J11.5, FAM180B, PAXBP1P1, PTMAP5, RP1-34L19.1, ERN2, ANXA13, SRFBP1, SERPINB11, RP11-726G1.1, ODF1, RP11-151F5.2, CEP76, GHR, SLC24A2, CIBAR1P2, SLC29A4, DDX25, TTPA, STMND1,
TYW5, IYD, CHST6, RPLP0P2, RP11-339B9.1, CFAP20DC, RP11-525E9.1, KCNAB3, EFCAB12, MTND1P10, HNRNPA1L3, CCBE1, FGD5P1, FAM3B, TERB2, ZNF843, ITGA1, DNAJC22, AC074019.2, P2RX5-TAX1BP3, ODCP, GPR155, RPL21P39, HES2, TTC16,
CX3CL1, MOBP, SRGAP2B, RGS2, COX20, MTND4LP2, ATCAY, OR9G3P, OR4E2, HMGB1P39, AC073065.3, HERC2P8, CCDC148, GALNT16, PROM2, FAM161B, RPL21P119, LRRC37A5P, GTF2IRD2, RP11-16F15.2, PIGR, MTCO3P8, MOGAT3, TMEM108, HAP1,
DOC2B, RFTN2, ZNF221, SCN2B, TTLL9, WDR93, MTND4P2, EIF2S3, EEF1A1P11, KLC3, GTF2IRD1, RP11-734J24.1, MLPH, PLPP2, MAS1, RP11-473P24.2, ZNF713, FBXO27, RP11-680E19.1, POLR1G, LRRC74BNL, GTF2IP14, SRSF12, AL354828.2, BNIP3P28,
CFAP74, MROH7-TTC4, PRSS27, RP11-435F17.3, CELA2A, PCDHA10, GREB1, DENND2A, RP11-147I3.1, TMPRSS3, IL12RB1, LRRD1, RP11-857B24.3, GTF2IP5, SPATA17, PDE4C, RP11-229P13.2, AL049794.1, SLC28A2, TYRO3, RP11-613M5.2, RP11-50D9.1, MYH7B, PDCD11, PCDHGA8,
MTCO1P8, RP11-382D8.5, PGBD5, SULT2A1, PRR27, UBL5P1, NDC80, LGI1, HSD17B13, RP11-69L16.5, ANKS3, MCMDC2, RPL21P120, C1GALT1P3, ADCY2, TPTE2P2, AGBL4, RPL12P8, HSP90AA2P, NPFFR1, LRRC49, SV2C, C3orf70, RPS3AP5, ISCA2P1,
LRRC74B, FAM9C, NIPAL1, SLC9C2, TBX4, EEF1A1P9, RRN3P1, CEP19, ZBTB8A, SLC19A4P, C2orf80, ZIM3, USHBP1, INKA2, RP11-572P18.1, LRRC23, SLC25A41, IGSF1, RPL12P16, TMEM239, ARHGDIG, GOLGA6L1, TFAP4, CYP17A1, PROSER3,
TMEM130, SLC16A10, CTC-543D15.1, DNAH7, RP11-434J24.2, BMPR1A, ATP6V0D2, FAM161A, SCN3B, RP11-15G8.1, AC005176.2, RPL21P28, COL27A1, PEDS1, HRH4, SLC26A7, FAM124B, SLC1A6, CCNB3P1, MIR9-1HG, RIMS2, VENTXP4, RP1-76C18.1, OR10G6, RP11-366M4.15,
RP11-231P20.2, AC016712.1, UGT1A1, ZNF774, CHRNB1, KSR2, AP005901.1, RPS3AP26, RP11-1084J3.1, AGXT, RP11-44D5.1, CELA3B, RP11-266L9.1, ZDHHC20P4, RPL21P33, PSMD10P2, GIN1, BNIP3P37, PCBD2, RP11-267J23.1, ODAPH, ACTR3C, TACC2, GEN1, RP11-617J18.1,
CTRC, PIGZ, CPT1C, BPHL, DMC1, TRPV3, ATAD5, RP11-448N11.1, AC010886.2, BEAN1, PLA2G4B, RP11-492M23.2, MICB, AC092155.1, SLC7A14, MYEF2, TMEM134, LASP1NB, RP11-475F14.1, MTND3P2, ZIK1P1, AC005281.1, SAXO5, VSTM4, GCFC2

Transcription factor: ZNF280C (zinc finger protein 280C)
